Organism: Saccharomyces cerevisiae S288C
Source: Gene Ontology annotations
Aspect: cellular component
Evidence codes: IDA direct assay; IPI physical interaction

Genes annotated directly (3):
- DCP1 (Dcp1p): part of, IPI with DCP2 PMID:10508173; IDA PMID:12554866; IPI PMID:12554866
- DCP2: part of, IPI with DCP1 PMID:10508173; IDA PMID:12554866; IPI PMID:12554866
- EDC1 (Edc1p): part of, IDA PMID:11139489; IPI with DCP2 PMID:11139489; IPI with DCP1 PMID:11139489

GO term: RNA decapping complex
A protein complex consisting of a Dcp1 regulatory subunit and a Dcp2 catalytic subunit that has mRNA cap binding activity and is involved in decapping of nuclear-transcribed mRNA.
Identifier: GO:0098745
Synonyms: Dcp1-Dcp2 complex
Parent terms: is a protein-containing complex
